DNA-directed RNA polymerase activity
Xenopus tropicalis, Gene Ontology annotations

Catalysis of the reaction: nucleoside triphosphate + RNA(n) = diphosphate + RNA(n+1). Utilizes a DNA template, i.e. the catalysis of DNA-template-directed extension of the 3'-end of an RNA strand by one nucleotide at a time. Can initiate a chain 'de novo'.

Identifier: GO:0003899
Parent terms: is a 5'-3' RNA polymerase activity
Aspect: molecular function
Evidence codes: IBA biological aspect of ancestor; IEA electronic annotation

Genes annotated directly (3):
- nedd4 (NEDD4 E3 ubiquitin protein ligase): enables, IBA
- sirt5 (sirtuin 5): contributes to, IBA
- prim1 (DNA primase subunit 1): enables, IEA; IBA

Genes annotated directly: enables, IEA (7):
- polr1d.2 (RNA polymerase I and III subunit D, gene 2)
- polr3h (polymerase (RNA) III (DNA directed) polypeptide H (22.9kD))
- polr3d (polymerase (RNA) III (DNA directed) polypeptide D, 44kDa)
- polr1h (RNA polymerase I subunit H)
- polrmt (polymerase (RNA) mitochondrial (DNA directed))
- polr2j (polymerase (RNA) II (DNA directed) polypeptide J, 13.3kDa)
- polr2l (RNA polymerase II, I and III subunit L gene 1)

Genes annotated directly: enables, IEA | contributes to, IBA (15):
- polr3a (polymerase (RNA) III (DNA directed) polypeptide A, 155kDa)
- polr2c (polymerase (RNA) II (DNA directed) polypeptide C, 33kDa)
- polr2b (polymerase (RNA) II (DNA directed) polypeptide B, 140kDa)
- polr2h (polymerase (RNA) II subunit H)
- polr2f (polymerase (RNA) II subunit F)
- polr2e (polymerase (RNA) II (DNA directed) polypeptide E, 25kDa)
- polr2i (polymerase (RNA) II subunit I)
- polr3b (polymerase (RNA) III (DNA directed) polypeptide B)
- polr2k (polymerase (RNA) II subunit K)
- polr1c (RNA polymerase I and III subunit C)
- polr3k (polymerase (RNA) III (DNA directed) polypeptide K, 12.3 kDa)
- polr2l.2 (polymerase (RNA) II (DNA directed) polypeptide L, 7.6kDa, gene 2)
- polr1a (polymerase (RNA) I polypeptide A)
- polr1b (polymerase (RNA) I polypeptide B)
- polr2a (RNA polymerase II subunit A)
